Organism: Arabidopsis thaliana
Source: Plant Cistrome DAP-seq (O'Malley et al. 2016)
Assay: DAP-seq on native, methylated leaf genomic DNA
Peaks: 2395
Target rule: peak summit from 1,000 bp upstream to 200 bp downstream of the gene start

Genes with a peak near their start (894):
ACHT3, AT3G25577, MIR824, AT3G15710, KNATM, ETP1, ERF5, UGP3, AT3G57470, AT3G42148, AT2G17280, AT2G25185, ATMAP4K ALPHA1, AT3G17150, MAN1, AT1G71950, AT3G49925, AT3G51750, AT5G33330, AT1G68940, AT4G01410, AT1G03640, AT2G36895, AUG4, RP2,
AT1G12440, SCRL22, CER4, AT2G25697, AT1G11550, PRORP3, AT1G55152, AT5G58510, AT3G50610, AT1G77600, AT3G46140, AT2G34910, MPK20, AT5G38720, AT3G07250, UVH6, AT4G36052, IRT3, AT1G54290, AT1G11930, COR413-PM1, AT3G10530, HIPP20, SULTR1;3, TBL16,
AT4G17140, STR16, AT5G59480, AT2G28720, RMR1, AT3G03890, AT5G23350, PAKRP1, RECQ4A, GATA11, TPR3, NAC005, AT1G32172, AT3G50845, AT2G31990, AT5G11810, AT5G67620, PP7, PGIP1, AT1G10585, Cpn60beta4, AT3G05980, AT2G05510, AT5G10910, AT2G16881,
GH3.3, OSM34, AT5G14080, HKL3, AT3G07870, AT5G61495, ACD1-LIKE, AT1G28500, AT5G53050, AT1G72240, AT3G44950, HOL2, G3Pp4, AT5G15610, AT3G06778, AT4G32190, AT5G43020, FHY1, AT5G44320, AT5G11900, AT3G28330, AT5G61190, ABCG5, TAF8, UCC3,
AT5G02615, AT3G22070, AT1G45170, TRXF1, AT2G31600, UGT76E1, AT1G23300, GSTF11, AT5G60670, AT3G21900, AT5G01881, MC1, AT3G25210, AT5G45910, AT5G44850, AT3G46070, AT1G54670, PIS2, AUF2, ARI8, PAP22, AT5G45520, AT5G05600, AT5G24880, AT5G20580,
IAA5, AT3G61420, PAD2, AT5G60990, ABCI10, AT2G45990, AT3G07260, AT3G14431, AT5G55508, CYP71A19, MUR3, UNE18, AT1G07840, AMT1;3, AT4G29990, COR47, emb2742, AT5G51880, AT1G57613, LBD11, AT5G61510, AT4G18680, AT3G52830, MYBC1, PnsB2,
AT3G60450, CPSF73-II, AT4G25660, AT1G47530, AT5G39940, AT2G16800, AXS2, AT4G03610, AT5G13030, SLK1, AT2G22088, RABH1d, TBL2, GH9B16, H2AXA, CA1, AT3G07850, AT1G16800, MTHFR2, AT1G53200, OLEO4, RAP2.1, PLP3b, CESA5, SHM4,
AT3G06170, HAG1, AT4G12290, AT5G23950, AT1G68570, AT1G79170, SOL1, AT5G11425, AT2G02061, RAD9, RAP2.6, ERF71, AT3G26130, BETA-VPE, AT1G59833, AT3G19500, AT4G21920, AT1G13930, AT3G14890, SUN2, ET2, AT1G20810, AT1G76185, PRA1.F4, AT4G03120,
NSH5, AT1G45180, AT1G30630, AT1G65907, AT5G57000, AT5G63930, AT2G03310, GIK, GTE7, AT3G18880, AT5G06755, AT1G50954, GRP5, RPN1B, AT3G07860, AT2G16360, AT2G34580, AT3G50337, AT3G49830, NIC2, AT2G39805, AT2G41120, AT2G01008, AT1G72140, AT5G17830,
CYP96A5, AT3G19340, HTA12, SNOR95, PYD1, AT1G79290, CESA1, AT3G03990, PTP1, ZIP3, AT5G58480, AT4G36010, RACK1C_AT, MUB5, RPL3P, AT3G11530, PP2-A1, AT3G22520, GulLO1, MPK4, GDPD4, NAC050, RCI3, AT4G04990, AT3G57340,
AT3G26782, CYP94C1, AT3G45443, PERK7, AT2G22760, AT3G16560, FAD6, SEP3, ATI1, AT2G42350, bZIP16, EYE, AT3G62320, AT2G45710, PANK2, SWEET10, AT1G53400, AT3G19630, AT5G57720, AT4G17930, AT2G17845, AT2G24130, AT5G10900, AT2G43140, AT1G57610,
AT3G42150, LBA1, AT5G17100, AT1G16320, AT3G03280, AT1G19290, MAN5, AT1G34560, AT3G09980, AT4G24860, AT3G50682, AT3G02065, REV1, AT1G32600, sks15, MCA1, REP, AT4G01140, AT3G48240, AT5G45920, AT3G62960, AT1G20380, CYP94B1, WRKY24, AT2G31010,
AT5G02090, AT1G61390, PSBO1, ERD7, AT1G77830, AT2G37585, AT5G19950, AT1G79160, AT2G23118, PUB18, AT3G50860, AT4G02540, AT3G17675, APT3, AT4G33930, GLY3, AT4G10030, AT3G19680, AT1G21790, AT3G28223, AT4G33940, AT4G24160, AT4G15096, AT5G17500, AT1G51090,
CYSB, AT5G55330, AT1G44542, ALMT9, AT4G33980, AT5G14540, SNRK2.1, UGT73C7, HVA22A, NAC069, AT5G58520, RLP33, AT2G42520, ATCSA-1, UVI4, AT5G26912, AT4G15750, AT3G14820, AT1G17830, AT5G11325, AT1G11560, AT5G49920, AT1G71410, AT3G61260, ALL1,
AT3G07200, AT2G28920, TAF13, RKP, AT3G10440, AT4G34332, ATXRCC1, UBP25, LARP6a, APO2, OBP1, WRKY4, AT5G05520, CRF4, AT3G02740, TRP1, AT5G47229, AT5G22100, AT5G10130, SNRK2.7, AT1G51270, AT3G24710, AT5G02710, AT2G44940, RAP2.9,
AT1G50660, CAT5, GG1, RAD23B, AT4G17560, AT2G45910, AT5G40310, AT4G21930, AT1G05860, IRE1-1, AT3G28700, AT5G58490, AT3G02290, ASA2, AT1G78760, AT2G35970, AT3G62000, AT2G23690, AT2G30032, AT2G35540, EMB2730, AT1G78070, GTE6, SYP32, AT4G01985,
AT5G13260, ARC6, AT3G01210, AT4G00590, TET3, AT4G13955, AT2G05812, AT2G25130, AT1G73875, AT5G49900, HBT, AT3G02750, AT2G44800, AT1G52270, PLDP2, AT1G64490, AT2G01970, RLP45, AT1G29470, AT1G69080, AT4G00467, AT2G22340, AT5G57080, AT3G10526, AGL98,
PP2A-1, AT4G25930, UMAMIT44, CBR, AT3G41761, EXLA2, AT1G29720, PP2CG1, PRP40C, AT5G51180, AT5G02021, AT5G63380, MYB14, AT1G02160, AT3G55350, AT4G33060, AT1G31550, AT5G10820, AT5G55580, AT2G03330, AT3G60290, NG1, AKRP, SIS, TGA7,
MAPKKK18, AT1G72530, AT5G54300, FP6, AT5G44720, AT4G21902, RLP32, CIPK25, AT4G17920, AT4G01400, FRS6, AT1G05140, NIG, RECQL2, AT5G63100, AT2G45161, ChiC, AT5G42570, AT1G50290, AT2G35080, AT1G55625, AT1G63810, DEP, AT4G28480, RAS1,
SPY, AT5G18630, EXPA18, ATK2, AT1G68270, AT1G71500, CSLD3, PYM, AT1G11380, AT2G24615, NAP57, AT1G26270, ZF14, CRY2, AT1G49475, AT5G20790, AT3G25580, AT3G24518, MBD10, RPE, GolS3, AT4G26860, U2AF35B, AT3G20720, AT2G47120,
AT1G72190, CYP76C6, DGK7, NAC004, AT5G61412, AT2G16290, AT4G30650, AT1G11390, SYP21, AT4G02420, AT1G13820, AT3G45965, AT1G64405, GALS1, AT4G01640, AT1G10865, AT1G16850, AT4G19670, PYL7, AT3G17140, AGL71, AT4G38760, AT5G63135, OEP16-1, PAI2,
NP3, CRF2, AT5G25754, AT4G08867, E13L3, AT3G05670, ERH3, AT5G66840, AT3G01490, GSTU6, AT2G04100, AT3G06545, AT5G18700, AT2G25010, AT4G38140, ATAF2, AT2G27500, AT1G10090, AT3G16840, G6PD5, AT1G78010, AT3G44800, AT2G04090, AT1G29041, AIRP1,
AT1G09483, AT5G66060, AT1G76870, AT1G58170, AT1G53060, RLK902, AT2G41440, NAS2, RABG3B, EML3, AIRP2, AT3G17800, AT3G03580, MEF20, AT5G55855, AT5G03030, AT3G50850, AT2G45700, AT3G62200, cpHsc70-2, POM1, AT2G05500, AT4G20460, AT1G71850, APG8A,
AT1G25400, AT2G37320, AT3G50651, AT2G27830, AT5G39410, RAV1, CRSH, AT1G64890, AT2G23120, LTI78, OFP6, KIN1, AT1G68500, AT5G38730, PHT2;1, AT2G41231, AT4G17453, AT3G04410, PRHA, LOX5, AT3G19200, AT4G00585, AT3G23420, NAC058, AT5G66260,
AT4G30830, AT1G49280, AT5G56790, AT1G49220, AT4G27530, MYB25, PRA8, SK5, AT1G22670, SLP2, AT1G19025, AT3G21805, AT1G27213, PSB29, AT5G53260, BSK9, AT5G02450, CYP76C2, emb1692, ENODL2, AT3G18870, CA2, AT4G38050, AT2G36320, AT3G14870,
AT3G09030, RABH1a, RAB18, AT2G16880, AT2G22900, AT5G16420, AT1G55160, KIN2, AT1G15590, XXT4, AT2G01060, OHP, AT1G08890, AT2G40860, AT2G01720, RGL3, WIP4, AT3G61410, AT1G27200, AT5G59305, AT5G20225, AT2G34970, AT3G24190, AT2G46915, AT5G16100,
BTI3, AT5G17795, UBC7, AT5G04520, HVA22E, AT3G24860, AT5G54067, DPA4, HOS1, LTI30, AT3G44840, AT1G26235, AT1G77840, NTL8, NATA1, AT1G04945, AT5G20890, AT2G38480, PRXIIF, AT5G42290, MGT4, LDL1, AT1G70150, PES2, AT2G41130,
ABR1, AT5G11225, HAC5, TLP-3, SPHK2, OEP37, HVA22D, AT5G19840, AT5G13200, AT2G34590, AT5G57887, UBP7, AT2G01010, ABCG12, GDU6, AT2G27430, AT5G25752, AT3G20710, AT1G04684, AT1G53210, AT5G05330, APD2, EDA3, AT5G40405, AT2G42270,
AT3G52470, GDH1, PK1B, AT4G34480, AT5G39000, CXIP1, EMB2423, FBW2, CHX18, ABO5, OZS1, AT1G66553, AT2G15320, AT5G19030, PHB2, AT5G01780, SERAT1;1, MTM1, NIC3, AT2G24560, AT2G43930, AT1G24600, AT3G57540, AT2G47530, AT3G59068,
AT5G66150, NRAMP2, HRGP1, EDS1, AT3G50650, AT5G05510, AT3G12502, AT1G32290, AT4G38410, AT5G55505, AT5G41265, AT4G36640, AT1G36150, AT2G31005, IRT2, ATJ6, ACBP4, Tic20-I, AT4G39570, RBL3, AT5G42860, RDUF2, PBC2, AT3G50751, AT3G20015,
VDAC5, ROF1, AT5G11850, AT5G26790, AT4G32530, AT3G10439, AT1G64760, AT3G26470, AT4G03165, AT4G25845, CXIP4, AT1G33440, PLA-I{beta]2, PLP3a, AT3G60897, AT1G30640, NAC003, AT5G44330, AT1G54300, AT4G38260, AT2G01021, ATGRIP, CPK9, AT5G19960, AT1G53935,
AT5G46874, AT5G02960, PUP14, BT2, ZIP5, RALFL31, AT1G54420, RAD23A, AT5G25360, PBC1, AT5G06750, AT3G49645, AT4G20470, DEG3, AT3G19880, CCP2, NFU4, AT4G31760, AT5G06980, AT1G67310, AT3G11773, AT2G37980, emb1473, AT3G13700, HP6,
PDV1, AT4G38401, FUT8, RGF6, PRF5, CSY3, AT3G28230, AT1G80130, AT1G11125, AT5G21020, AT5G61940, POLH, AT3G44798, AT2G31610, RIN13, AT1G31940, AT1G53633, WRKY67, PER64, AT5G47710, NF-YC1, YAB5, HAT14, KOM, AT3G21465,
ERD10, VHP2;2, AT5G64090, YUC7, PIN5, UNE9, AT3G55290, AT2G34530, AT2G42170, GR1, ARF16, AT1G28135, MAMI, AT1G78620, AT5G55893, AT3G59052, FIP1, TRM5, AT3G61200, KEA1, FRUCT5, AT2G33260, AT2G32970, MRPL11, SUVR4,
LRS1, PRK5, AT2G23171, CB5-A, AT5G19640, AT1G29760, AT3G62620, GPP1, AT1G24620, SRO1, AT1G60230, AT5G49320, ARA-2, NTRA, AT2G27630, AT5G41280, ATN, NAS3, AT4G28703, CYP707A4, AT3G09505, CYP83A1, AT2G22280, AT4G39838, AT3G44140,
AT2G16660, CSI1, VPS20.1, AT2G36130, AT5G56570, JAZ1, AT4G40011, PAO3, UDG4, GILP, AT2G01070, AT2G40233, AT3G14430, AT1G58070, AT3G19120, AT1G79660, CYSA, AT5G18710, AT2G37310

Regulon: DDF1 binding targets
Family: AP2EREBP
Product: Integrase-type DNA-binding superfamily protein
GEO sample: GSM1925069
